Gene list: ESR1
Organism: Homo sapiens
Source: Harmonizome dataset Hub Proteins Protein-Protein Interactions
Set type: hub protein
Association: protein-hub protein associations from aggregated protein-protein interaction data
Measurement: association by data aggregation
estrogen receptor 1. This gene encodes an estrogen receptor, a ligand-activated transcription factor composed of several domains important for hormone binding, DNA binding, and activation of transcription. The protein localizes to the nucleus where it may form a homodimer or a heterodimer with estrogen receptor 2. Estrogen and its receptors are essential for sexual development and reproductive function, but also play a role in other tissues such as bone. Estrogen receptors are also involved in pathological processes including breast cancer, endometrial cancer, and osteoporosis. Alternative promoter usage and alternative splicing result in dozens of transcript variants, but the full-length nature of many of these variants has not been determined. [provided by RefSeq, Mar 2014] (NCBI Entrez Gene Database, 2099)
Link: http://www.ncbi.nlm.nih.gov/gene/2099

Genes (577):
EIF3I, NCOA2, PDLIM1, MYH9, PGC, YBX3, PRPF6, TRIM25, IL25, ANXA2P2, CEBPB, NFKB1, EMD, ING1, HSPA8, HNRNPA0, CLTCL1, FUS, SFN, HSPA9, NR1H4, MYH14, CCNC, HNRNPU, ARG1,
NCOR2, ERBB2, MED4, RBBP7, MGMT, PIK3R3, FHL2, U2AF2, DDX17, VPS13D, MTA2, TOP2A, RPS6, FOXO4, NELFB, CLTC, PRKDC, FLII, KAT6A, ACTR3, RPL15, CSNK2B, STRN, EP400, KIF1A,
NCOA7, MED17, S100A7, RDX, HEXIM1, HSP90AB1, BCLAF1, RPL6, PTPN1, UBE2I, EXOSC4, GOLGA2, SP1, EIF4G3, CCNT1, SMAD3, ZBTB17, DHX9, TAF1A, CEBPA, MEN1, GNAI1, KLF5, ARHGEF15, TFRC,
PIK3CA, GADD45A, KDM5A, MRPS17, ABCC5, NAT10, MSH6, RPL14, LYAR, IKBKE, GAPDH, MED6, FHL1, CITED1, AIFM1, RPL27A, AHR, XRCC6, SMARCC2, TRIP12, HNRNPAB, SUMO1, MED24, LUZP2, FLNB,
MED1, TNFRSF14, TAF1B, GNL2, BRI3BP, RFX4, POLR2D, SMARCD3, TAF10, AR, MVP, CAPRIN1, TAP1, SIN3A, MRPS2, RXRA, PELP1, RPS3, PSMD1, SUPT16H, TRIM28, RPL5, NOP58, LRIF1, POU2F1,
MED30, HSPA4, GTPBP4, MED13, LUC7L3, KDM1A, ATAD3A, DAP3, ESRRA, LMO4, FKBP5, MYC, UBE3A, MKNK2, HNRNPA1, RPS14, CDC25B, PRKCA, RPL19, MED14, AHNAK, POU4F2, YWHAQ, RPL37A, RPS9,
SMARCD1, RPS20, RRP12, PSMB9, SERPINB4, RPL18, RPN1, SP3, DDX5, SRA1, PPP5C, MPG, JUN, HSP90AA1, GTF2H1, PPARGC1A, TCF20, APOD, MRPS15, DNAJB11, TBL2, IQGAP1, IGF1R, MRPS9, PPARGC1B,
EFTUD2, SEC61B, MTDH, RBM28, RPL13, LYZ, NR2C2, RPL13A, NR0B1, IRS2, HIF1A, INTS1, BTF3, PRP4K, PRDM2, RBM14, RPL8, JUNB, MYL6B, CHD4, RPL7, CUL4B, MTA3, PARP1, RNF4,
MDM2, SAFB2, DDX54, CDK7, SCYL2, EIF4G1, RPLP0, YWHAH, ISL1, PABPC1, MMS19, RPL18A, HDAC3, RBMX, THRB, STAU1, ARNT, RPS13, KHDRBS1, NCCRP1, MED7, TF, HDAC5, CSNK2A1, G3BP1,
RPS24, PPP1CA, HDAC1, MAPK8, UTP3, GRB2, HNRNPUL1, RSL1D1, GNB1, SMARCE1, TECR, MYL6, HNF4A, POU4F1, NPPA, MNAT1, HNRNPK, PTMA, HSPA1L, PRKACA, FKBP4, PNRC2, PLEC, MRPS6, CAV1,
CTNNB1, TRIM59, JUND, RPL7A, GNB4, RBBP5, ATP5F1B, UBTF, CREBBP, MKI67, REXO4, RUVBL1, FTSJ3, SETD7, STUB1, SRSF7, FLNA, ANXA2, PLA2G7, CUEDC2, RBM23, WDR5B, EPB41L5, NCOA6, DSG1,
UNC45A, SMAD4, HNRNPR, DDX3Y, RPL10A, UPF1, MSH2, TOP2B, ESR2, NOX3, GSK3B, RUVBL2, COPS5, EP300, SF3B1, LDB1, RPS3A, SHOC2, ZBTB16, SRPK1, RPL36AL, UBAP2L, CNOT1, YBX1, SVIL,
RELA, RPL4, NUCLEOLIN, PHB2, SRPK2, MRPS31, RBFOX2, TBP, CHD9, PTGES3, SREBF1, MYO1B, RPL12, HDAC2, MAP3K1, PSIP1, MYBBP1A, PPP1CC, NOP56, GRIP1, KAT5, ABL1, HSPD1, RPS2, PSMC5,
MRPS35, SRC, THEM6, AKT1, PRMT2, CDK2, SLC30A9, MTA1, CHD3, UBB, RARA, RPL21, RRP1B, TUBA1B, MAPK14, RPS4X, RPS15A, ALKBH7, NR2F6, NCOR1, EXOSC10, ILF2, MRPS27, GSN, HDAC4,
RPL17, SPTBN1, SRSF6, RPL9, DEK, NUP153, RLIM, MAPKAPK2, EIF4A1, U2SURP, HDAC7, MUC1, GADD45G, RPS6KA2, PABPC5, LGALS7, RPS6KA1, NCOA4, LCK, XBP1, FMR1, BAG1, LACTB, HSPA1A, RPL24,
HNRNPF, THRA, TRRAP, RPS11, DHX15, MYO1C, ARSB, MED20, UTP14A, BCAR1, HMGB2, NR2C1, HNRNPA3, PTCD3, TUBB, DNAH2, JUP, CCND1, RBBP4, ZC3HAV1, BUD13, MED21, BAZ1B, PLAGL1, ZNHIT3,
AKAP13, SERPINH1, PAGR1, YTHDF2, POP1, EWSR1, DBN1, H2AX, MTCH2, DUT, ITGB3BP, PHB1, SNRPD1, CHUK, ACTR2, SLC25A5, WDR36, MAPK1, GNB2, SMAD2, CALM1, LINC00312, DHX30, THRAP3, NR0B2,
POLR1B, EGFR, HACD3, CCNH, FOXO3, PAK1, SRRM1, XRCC5, SHC1, ZNF512B, TCOF1, UBC, FOXO1, HPCAL1, MAPK3, SYNCRIP, IRS1, LARP1, CSNK1E, TRAM1, BDNF, RPLP0P6, CDK1, FOS, MED16,
MIDEAS, PRMT1, ATP9A, PIK3R1, ACTB, SOS1, HNRNPD, RPS16, NSD1, SMARCB1, NPM1, ACTC1, NUMA1, CDK8, NR2F1, TDG, GADD45B, RGS3, DECR1, DKC1, RPS23, SRRM2, RPS18, HNRNPM, SF1,
SMYD3, MYOD1, ESR1, NOP2, TOP1, EPPK1, HDAC9, SP2, NRIP1, STAT5A, RPN2, CAPZB, DNTTIP2, RPS6KB1, RPL3, RPS6KA3, ZNF398, ILF3, AKT2, POF1B, TP53, SRSF3, MED23, RPL23A, RPL10,
NCOA3, S100A8, PAK6, SMARCA2, CALM3, HSPA5, ACTN1, MRPS22, G3BP2, RBM39, PGR, HNRNPA2B1, BRCA1, TSC2, DDX27, CALM2, FOXL2, RPL28, KAT2A, AKAP8, TADA3, TRIP4, RPL36A, HNRNPA1L2, HMGB1,
GLYR1, SRSF5, GNL3, RPS8, DDX50, DDX3X, RNF14, ASH2L, PIAS3, PIAS1, RPL22, SPTAN1, WDR18, CDKN1A, ATAD2, WIPI1, RPS26, LARP4, RPL11, USF1, NCOA1, VAV3, AP2M1, RPSA, RPL36,
RPL29, MED10, GTF2B, PTPN6, EZH2, MED12, PIAS2, POU2F2, SRSF1, LCOR, DDX18, DDX21, PTEN, MYLK2, TRIM24, SMARCA4, PGAM5, AHRR, MYO6, SAFB, SRSF2, PPID, CSNK2A2, BCAS2, RPS12,
STAT3, ATAD3C
